Gene set: protein import into peroxisome matrix (GO:0016558)
Species: Drosophila melanogaster
Database: FlyEnrichr library GO Biological Process 2018
Set type: genes annotated to a Gene Ontology biological process

Genes (9):
Pex1, Pex5, Pex13, Pex10, Pex2, Topors, Pex6, Pex12, Pex14
